GO term: glutaminyl-tRNA synthase (glutamine-hydrolyzing) activity
Species: Homo sapiens
Database: Gene Ontology annotations
Description: Catalysis of the reaction: L-glutamine + glutamyl-tRNA(Gln) + ATP = L-glutamate + glutaminyl-tRNA(Gln) + phosphate + ADP.
Identifier: GO:0050567
Parent terms: is a carbon-nitrogen ligase activity, with glutamine as amido-N-donor; is a catalytic activity, acting on a tRNA
Aspect: molecular function
Evidence codes: IBA biological aspect of ancestor; IDA direct assay; IEA electronic annotation

Genes annotated directly (2):
- GATB (glutamyl-tRNA amidotransferase subunit B): contributes to, IDA PMID:19805282; IBA | enables, IEA
- QRSL1 (glutaminyl-tRNA amidotransferase subunit QRSL1): contributes to, IDA PMID:19805282; IBA | enables, IEA

Complexes and other annotated entities (1):
- Mitochondrial glutamyl-tRNA(Gln) amidotransferase complex: enables, IDA PMID:19805282
